Relations of Homo sapiens ID2 in MSigDB transcription factor motif sets, through Pathway Commons

ID2 has its expression controlled by AR; CRX; DDIT3; FOXA1; FOXA2; FOXC1; FOXD1; FOXD3; FOXF2; FOXI1; FOXJ1; FOXJ2; FOXN1; FOXO1; FOXO3; FOXO4; GATA4; GFI1; HNF4A; LMO2; MEF2A; NFE2; PBX1; POU6F1; RUNX2.
ID2 has its expression controlled by RXRB; TEAD1; VSX1; ZHX2; ZNF384.